Transcription factor: ZNF286B (zinc finger protein 286B (pseudogene))
Species: Homo sapiens
Database: ChEA3 tissue library, fibroblast
Content: genes co-expressed with the factor in samples of this tissue

Co-expressed genes (300):
OPRK1, SFI1, RHD, ALG14, SLC25A48, SENP2, RPS3AP46, MYH7B, MPZL3, LMO3, RND1, GSTO2, LGI1, SLC15A1, ZNF66, CTD-2062F14.2, MTCO1P27, CDKL1, CELF4, GCM1, HNF1B, MSX1, PPIL6, CD3G, FOXB1,
AC083899.1, NIFKP4, MIR9-1HG, CFAP157, RIPPLY3, GPLD1, HMGB1P19, POU2F3, AC002429.5, AC004920.2, GPR35, MTHFD2P1, TCEANC, CNR2, RP11-503N18.5, PPIAL4G, CELF5, CYP4A22, NOVA1, ASGR1, LRRC74B, PPIE, ZNF285, PATE3, FUT2,
FAM110D, SLC26A4, ICA1L, PCDHB1, AFMID, LRRC74BNL, SIX3, ZNF688, FBXO48, LILRA5, KB-1980E6.2, DPP6, FAR2P1, ZNF578, EMX2, NPFFR1, TNIP3, HHIPL2, CCNDBP1, DOK2, AMER3, CCDC170, PGBD4, ABC7-42418200C9.1, DAW1,
SLC16A10, ATP8A2, C16orf54, ELAPOR1, ADRB1, TAS2R13, RP11-350G24.2, RP11-640N20.1, AC004386.4, SCLY, SCUBE1, MEIOC, ELAVL3, DOCK8, RP1-34L19.1, ZBTB25, H2BC26, ITGAX, NUGGC, CYP27C1, HIF3A, SERAC1, CCNC, IL5RA, STK31,
PTAFR, ZNF333, SRGAP2B, MS4A2, BCL10, ZSWIM1, RP11-628J14.1, PEAK3, EMCN, AC008686.1, SULT1A1, HINT3, RND2, TRIM72, OR8B5P, PTGIR, LY6G5B, EFR3B, USP27X, RAD52, C6orf132, INO80C, CICP27, LYPD4, ZNF268,
SHISA9, SKIDA1, TRMT9B, MON1B, ZNF652, ZNF320, ADAMTS18, USF1, ZNF414, EMP2, ADNP, ZNF284, TDRD12, RPL12P20, GRIA4, PM20D2, PPARA, CACNA1E, TBR1, MAS1, ZNF891, RP1-296G17.3, PSD4, AC074141.3, HMGN1P14,
SPMIP5, FAM76A, MAPKBP1, MARVELD3, SYT12, MDGA2, CRB1, PCDH17, RP11-1023L17.1, RP5-928E24.4, LRRC37A, RP5-994D16.11, SUZ12P1, GDPGP1, KCNMB1, SULT1C2, EFCAB11, RP3-520B18.1, ADPRHL1, GPATCH2, TLCD2, U2AF1L4, MOBP, GPR157, ANKRD13D,
BPNT1, TMEM41A, LIPH, RSRC1, SLC5A5, AC091493.1, GAN, FMR1, RP11-158L12.2, TMPRSS11B, IL1RAPL1, SAMD12, HOOK2, ETFBKMT, MIGA1, TIPE1, MS4A10, METTL16, DNASE1, SLC29A4, CTAGE8, FGF18, HAUS5, UBTFL11, PAX6,
ZNF397, REX1BD, DLX6, RREB1, ACER3, XKR4, IGSF6, DAAM1, FKBP9P1, LLNLF-187D8.1, BCDIN3D, RP11-332O19.2, SLC24A4, EYA1, PDE11A, FBXL17, TOX4, NDRG2, DCUN1D3, RPS6KA6, CCR4, TIMM50, STRIP2, PCBD2, ZDHHC15,
DNAJB5P1, RP11-252A24.2, CCL16, ACSF3, NKAP, PER2, RRN3P3, ZSCAN5A, C1orf174, TTC39C, NOS1AP, SPATA17, LRRC4C, OTULIN, PCDH9, ICA1, LANCL3, ANKS4B, LTB4R, DNAL1, MIA2, NOVA2, RPLP0P2, SP110, DSTNP1,
RBFOX3, SLITRK2, KIAA1210, STARD9, PDZD7, DUSP19, AICDA, ZYG11A, DCP1A, HTATSF1P1, GRM3, FGF8, RAB12, CRX, RP11-113I24.1, PPM1N, SIAE, GPR85, HYAL3, ADGRF1, DCAKD, AC011290.5, PRKN, HNRNPA1P54, BTBD7P1,
RP11-473P24.2, CRPPA, PCDHGB6, CD226, ETV3, DNAI7, ANKS1B, TNFRSF25, BROX, PTCHD1, TIAL1, NDUFA5P11, MCF2L2, KCNMB4, CACNA1A, SLITRK4, GNPTAB, MIR1915HG, ZC3H4, MMACHC, STAR, KCNJ15, RP11-451G4.2, SRIP2, KCNJ3
